Organism: Homo sapiens
Source: MSigDB 2026.2.Hs, GO molecular function

Members (75):
ABL1 ADIPOQ ALS2 AXIN1 CAB39 CAB39L CALM1 CALM2 CALM3 CCDC88A CCNB1 CCND1 CCND2 CCND3 CCNK CCNT1 CCNT2 CCNY CCNYL1 CCNYL1B CCNYL2 CD40LG CDK5R1 CDK5R2 CKS1B
CKS2 CNOT12 DAB2IP DAZAP2 DBF4 DBF4B DDX3X DELE1 ETAA1 FAM20A FERMT2 GCN1 IGF2 IQGAP1 IRGM LTF MAP2K1 MAP2K2 MAP3K12 MAP3K13 MAPRE3 MLST8 MNAT1 MOB1A MOB1B
MTCP1 NBN PARP16 PARP6 PARP8 RAD50 RHEB RHEBL1 RICTOR SAMD15 SAV1 SLC27A1 SPRY2 STK3 STK4 STRADA STRADB TAB1 TAOK1 TAOK2 TCL1A TCL1B TGFB1 TOPBP1 TPX2

Gene list: GOMF_PROTEIN_SERINE_THREONINE_KINASE_ACTIVATOR_ACTIVITY
protein serine/threonine kinase activator activity
Exact source: GO:0043539
